# passive transmembrane transporter activity

Organism: Homo sapiens
Source: miEAA, miRPathDB GO Molecular function mature

microRNAs (5):
- hsa-miR-3201
- hsa-miR-451a
- hsa-miR-4710
- hsa-miR-574-5p
- hsa-miR-6867-5p
